Organism: Homo sapiens
Source: Harmonizome dataset HMDB Metabolites of Enzymes
Set type: metabolite
Association: protein-metabolite associations by manual literature curation
Measurement: association by literature curation

Genes (34):
APOA1 APOA4 APOA5 APOB APOC3 APOE CD36 CEL CES1 CETP CPT1A CPT1B CPT2 DGAT1 DGAT2 LIPA LIPC LIPE LIPF LIPG LPL MGLL MOGAT1 MOGAT2 MOGAT3
MTTP P4HB PLB1 PNLIP PNLIPRP1 PNLIPRP2 PNPLA3 PNPLA4 SLC27A1

Gene set: TG(16:0/20:2n6/18:0)
Link: http://www.hmdb.ca/metabolites/HMDB44306
